Organism: Homo sapiens
Source: Enrichr library Rare Diseases GeneRIF ARCHS4 Predictions
Set type: genes associated with a disease
Resource: https://www.ncbi.nlm.nih.gov/gene/about-generif

Genes (200):
ABCA7, ABCD1, ACTN1, ACTN4, ADAM15, AKT1, AKT1S1, AMDHD2, ANAPC2, ANXA11, AP5B1, AP5Z1, APH1A, APOBR, ARAP1, ARHGAP27, ARHGEF18, ARHGEF2, ATG2A, BAG6, BAX, BCL2L1, BCL9L, BLTP2, BLVRB,
BSG, CAPN1, CAPNS1, CAPZB, CCDC71, CEBPB, CERS2, CHPF2, CLCN7, CORO1B, CTDSP1, DCAF15, DHX34, DNASE1L1, DNM2, DYSF, ECE1, EFHD2, EHBP1L1, EIF4G1, ELF4, ELL, EML3, ERF, ESRRA,
FAM120A, FBRS, FKBP8, FLII, FLNA, FOXO4, FURIN, GAA, GAK, GANAB, GATAD2A, GNAI2, GNB2, GRINA, GRK2, GRK6, GRN, HDAC7, HDLBP, IGF2R, IKBKG, IMPDH1, INF2, INPPL1, ISY1-RAB43,
KDM5C, KHNYN, KIAA2013, KLF16, LAMP1, LASP1, LMNA, LRP10, LRRC59, MAF1, MAFK, MAN2B1, MAP2K3, MAP3K11, MAP3K3, MAPKAPK2, MBOAT7, MED25, MGAT1, MGAT4B, MOGS, MSN, MVP, MYH9, MYO1C,
MYO9B, NADK, NBEAL2, NDST1, NIBAN2, NUCB1, OAZ1, OGFR, P4HB, PACSIN2, PBX2, PCNX3, PGAP6, PHC2, PHOSPHO1, PHRF1, PICALM, PIEZO1, PLCB3, PLEKHO2, PLXND1, PNPLA6, PPM1F, PPP1R12C, PPP1R18,
PPP6R1, PRKCD, PXN, R3HDM4, RAB1B, RAB35, RAB3IL1, RAB5C, RARA, REXO1, RHOG, RPS6KA1, RPS6KA4, RXRA, S100A11, SBNO2, SDF4, SEC61A1, SECTM1, SEPTIN9, SH3BP1, SH3BP5L, SHKBP1, SLC10A3, SLC12A4,
SLC16A3, SLC38A10, SLC39A7, SLC4A2, SLC9A1, SMG5, SPI1, STAT6, STK11, STK40, STRN4, STXBP2, SUN2, SUPT6H, SURF4, SZRD1, TAGLN2, TAOK2, TBC1D2B, TCIRG1, TFE3, TGFB1, TGFBR2, TGOLN2, TLN1,
TMBIM1, TMED9, TMEM127, TMEM250, TMEM259, TMEM63B, TNFRSF1A, TPD52L2, TRAF7, TRAPPC10, TRAPPC14, TRIM25, TYK2, UPF1, VASP, VSIR, WDR1, WDR81, WDTC1, XAB2, XPO6, ZDHHC5, ZDHHC7, ZNF865, ZYX

Set: Fetal edema
